Organism: Homo sapiens
Source: Harmonizome dataset DisGeNET Gene-Disease Associations
Set type: disease
Association: gene-disease associations curated from genetic association studies
Measurement: genetic association by data aggregation from genome-wide association and other genetic association studies

Genes (15):
ADAM22, ALDH7A1, CACNB4, CHRNA4, CHRNB2, CLCN2, FIG4, GABRG2, KCNQ3, LGI1, PCDH19, PRRT2, RORB, SCN1A, SCN1B

Gene list: Familial Epilepsies
Link: https://www.disgenet.org/browser/0/1/0/C0391958
